microRNA set: negative regulation of gene expression (GO:0010629) (part 2 of 2)
Species: Homo sapiens
Database: miEAA, GO Annotations indirect mature

microRNAs, continued:
hsa-miR-4735-5p, hsa-miR-4736, hsa-miR-4740-3p, hsa-miR-4741, hsa-miR-4742-3p, hsa-miR-4742-5p, hsa-miR-4743-3p, hsa-miR-4743-5p, hsa-miR-4745-5p, hsa-miR-4746-3p, hsa-miR-4747-3p, hsa-miR-4747-5p, hsa-miR-4748, hsa-miR-4749-3p, hsa-miR-4749-5p, hsa-miR-4750-3p, hsa-miR-4751, hsa-miR-4752, hsa-miR-4753-3p, hsa-miR-4753-5p, hsa-miR-4755-3p, hsa-miR-4755-5p, hsa-miR-4756-3p, hsa-miR-4757-5p, hsa-miR-4758-3p,
hsa-miR-4758-5p, hsa-miR-4760-3p, hsa-miR-4760-5p, hsa-miR-4761-3p, hsa-miR-4761-5p, hsa-miR-4762-3p, hsa-miR-4762-5p, hsa-miR-4763-3p, hsa-miR-4765, hsa-miR-4766-3p, hsa-miR-4767, hsa-miR-4768-3p, hsa-miR-4768-5p, hsa-miR-4769-3p, hsa-miR-4770, hsa-miR-4771, hsa-miR-4772-3p, hsa-miR-4772-5p, hsa-miR-4773, hsa-miR-4774-3p, hsa-miR-4774-5p, hsa-miR-4775, hsa-miR-4776-3p, hsa-miR-4777-5p, hsa-miR-4778-3p,
hsa-miR-4778-5p, hsa-miR-4779, hsa-miR-4780, hsa-miR-4781-3p, hsa-miR-4781-5p, hsa-miR-4782-3p, hsa-miR-4782-5p, hsa-miR-4784, hsa-miR-4785, hsa-miR-4786-3p, hsa-miR-4786-5p, hsa-miR-4787-5p, hsa-miR-4789-3p, hsa-miR-4789-5p, hsa-miR-4790-5p, hsa-miR-4791, hsa-miR-4793-3p, hsa-miR-4793-5p, hsa-miR-4794, hsa-miR-4795-3p, hsa-miR-4795-5p, hsa-miR-4796-3p, hsa-miR-4797-3p, hsa-miR-4797-5p, hsa-miR-4799-5p,
hsa-miR-4802-3p, hsa-miR-4804-3p, hsa-miR-4804-5p, hsa-miR-483-3p, hsa-miR-483-5p, hsa-miR-484, hsa-miR-485-5p, hsa-miR-486-3p, hsa-miR-486-5p, hsa-miR-487a-3p, hsa-miR-488-3p, hsa-miR-488-5p, hsa-miR-489-3p, hsa-miR-490-3p, hsa-miR-490-5p, hsa-miR-491-3p, hsa-miR-491-5p, hsa-miR-493-3p, hsa-miR-493-5p, hsa-miR-494-3p, hsa-miR-494-5p, hsa-miR-495-3p, hsa-miR-495-5p, hsa-miR-496, hsa-miR-497-3p,
hsa-miR-497-5p, hsa-miR-498-5p, hsa-miR-499a-3p, hsa-miR-499a-5p, hsa-miR-499b-3p, hsa-miR-5000-3p, hsa-miR-5000-5p, hsa-miR-5001-5p, hsa-miR-5002-3p, hsa-miR-5003-3p, hsa-miR-5004-5p, hsa-miR-5006-3p, hsa-miR-5007-3p, hsa-miR-5007-5p, hsa-miR-5008-3p, hsa-miR-5008-5p, hsa-miR-5009-5p, hsa-miR-500a-5p, hsa-miR-500b-3p, hsa-miR-501-5p, hsa-miR-5010-3p, hsa-miR-5010-5p, hsa-miR-5011-3p, hsa-miR-5011-5p, hsa-miR-503-3p,
hsa-miR-503-5p, hsa-miR-504-3p, hsa-miR-504-5p, hsa-miR-5047, hsa-miR-505-3p, hsa-miR-505-5p, hsa-miR-506-3p, hsa-miR-506-5p, hsa-miR-507, hsa-miR-508-3p, hsa-miR-508-5p, hsa-miR-5087, hsa-miR-5088-3p, hsa-miR-5088-5p, hsa-miR-5089-3p, hsa-miR-5089-5p, hsa-miR-509-3-5p, hsa-miR-509-3p, hsa-miR-509-5p, hsa-miR-5090, hsa-miR-5093, hsa-miR-5094, hsa-miR-510-3p, hsa-miR-510-5p, hsa-miR-5100,
hsa-miR-511-3p, hsa-miR-511-5p, hsa-miR-512-3p, hsa-miR-512-5p, hsa-miR-513a-3p, hsa-miR-513a-5p, hsa-miR-513b-3p, hsa-miR-513b-5p, hsa-miR-513c-3p, hsa-miR-513c-5p, hsa-miR-514a-3p, hsa-miR-514a-5p, hsa-miR-514b-3p, hsa-miR-514b-5p, hsa-miR-515-3p, hsa-miR-515-5p, hsa-miR-516b-5p, hsa-miR-5186, hsa-miR-5187-5p, hsa-miR-5189-3p, hsa-miR-5189-5p, hsa-miR-518a-3p, hsa-miR-518a-5p, hsa-miR-518b, hsa-miR-518c-3p,
hsa-miR-518c-5p, hsa-miR-518d-3p, hsa-miR-518d-5p, hsa-miR-518e-5p, hsa-miR-518f-3p, hsa-miR-518f-5p, hsa-miR-5193, hsa-miR-5195-5p, hsa-miR-5196-3p, hsa-miR-5196-5p, hsa-miR-5197-3p, hsa-miR-5197-5p, hsa-miR-519a-3p, hsa-miR-519a-5p, hsa-miR-519b-3p, hsa-miR-519b-5p, hsa-miR-519c-3p, hsa-miR-519c-5p, hsa-miR-519d-3p, hsa-miR-519d-5p, hsa-miR-519e-3p, hsa-miR-519e-5p, hsa-miR-520a-3p, hsa-miR-520a-5p, hsa-miR-520b-3p,
hsa-miR-520c-3p, hsa-miR-520c-5p, hsa-miR-520d-3p, hsa-miR-520d-5p, hsa-miR-520e-3p, hsa-miR-520f-3p, hsa-miR-520f-5p, hsa-miR-520g-3p, hsa-miR-520h, hsa-miR-522-3p, hsa-miR-522-5p, hsa-miR-523-3p, hsa-miR-523-5p, hsa-miR-524-5p, hsa-miR-525-5p, hsa-miR-526a-5p, hsa-miR-526b-3p, hsa-miR-526b-5p, hsa-miR-527, hsa-miR-532-3p, hsa-miR-532-5p, hsa-miR-539-5p, hsa-miR-541-3p, hsa-miR-541-5p, hsa-miR-542-3p,
hsa-miR-543, hsa-miR-544a, hsa-miR-545-3p, hsa-miR-545-5p, hsa-miR-548a-3p, hsa-miR-548a-5p, hsa-miR-548aa, hsa-miR-548ab, hsa-miR-548ac, hsa-miR-548ad-3p, hsa-miR-548ad-5p, hsa-miR-548ae-3p, hsa-miR-548ae-5p, hsa-miR-548ag, hsa-miR-548ah-3p, hsa-miR-548ah-5p, hsa-miR-548ai, hsa-miR-548aj-3p, hsa-miR-548aj-5p, hsa-miR-548ak, hsa-miR-548am-3p, hsa-miR-548am-5p, hsa-miR-548an, hsa-miR-548ao-3p, hsa-miR-548ap-3p,
hsa-miR-548ap-5p, hsa-miR-548aq-3p, hsa-miR-548aq-5p, hsa-miR-548ar-3p, hsa-miR-548ar-5p, hsa-miR-548as-3p, hsa-miR-548as-5p, hsa-miR-548at-3p, hsa-miR-548at-5p, hsa-miR-548au-5p, hsa-miR-548av-5p, hsa-miR-548aw, hsa-miR-548ay-3p, hsa-miR-548ay-5p, hsa-miR-548az-3p, hsa-miR-548az-5p, hsa-miR-548b-3p, hsa-miR-548b-5p, hsa-miR-548ba, hsa-miR-548bb-3p, hsa-miR-548bb-5p, hsa-miR-548c-3p, hsa-miR-548c-5p, hsa-miR-548d-3p, hsa-miR-548d-5p,
hsa-miR-548e-3p, hsa-miR-548e-5p, hsa-miR-548f-3p, hsa-miR-548f-5p, hsa-miR-548g-5p, hsa-miR-548h-3p, hsa-miR-548h-5p, hsa-miR-548i, hsa-miR-548j-3p, hsa-miR-548j-5p, hsa-miR-548k, hsa-miR-548l, hsa-miR-548m, hsa-miR-548n, hsa-miR-548o-3p, hsa-miR-548o-5p, hsa-miR-548p, hsa-miR-548q, hsa-miR-548s, hsa-miR-548t-3p, hsa-miR-548t-5p, hsa-miR-548u, hsa-miR-548w, hsa-miR-548x-3p, hsa-miR-548x-5p,
hsa-miR-548y, hsa-miR-548z, hsa-miR-549a-3p, hsa-miR-550a-3-5p, hsa-miR-550a-5p, hsa-miR-550b-2-5p, hsa-miR-550b-3p, hsa-miR-551b-5p, hsa-miR-552-3p, hsa-miR-552-5p, hsa-miR-556-3p, hsa-miR-556-5p, hsa-miR-557, hsa-miR-5571-5p, hsa-miR-5572, hsa-miR-5579-5p, hsa-miR-558, hsa-miR-5580-3p, hsa-miR-5581-3p, hsa-miR-5581-5p, hsa-miR-5582-3p, hsa-miR-5582-5p, hsa-miR-5584-5p, hsa-miR-5585-3p, hsa-miR-5586-3p,
hsa-miR-5586-5p, hsa-miR-5587-3p, hsa-miR-5587-5p, hsa-miR-5588-3p, hsa-miR-5589-3p, hsa-miR-5589-5p, hsa-miR-559, hsa-miR-5590-3p, hsa-miR-5591-3p, hsa-miR-5591-5p, hsa-miR-561-3p, hsa-miR-562, hsa-miR-567, hsa-miR-568, hsa-miR-5680, hsa-miR-5681a, hsa-miR-5681b, hsa-miR-5682, hsa-miR-5683, hsa-miR-5685, hsa-miR-5688, hsa-miR-5689, hsa-miR-569, hsa-miR-5690, hsa-miR-5691,
hsa-miR-5692a, hsa-miR-5692b, hsa-miR-5692c, hsa-miR-5693, hsa-miR-5694, hsa-miR-5695, hsa-miR-5696, hsa-miR-5697, hsa-miR-5698, hsa-miR-5699-3p, hsa-miR-570-3p, hsa-miR-570-5p, hsa-miR-5700, hsa-miR-5701, hsa-miR-5703, hsa-miR-5704, hsa-miR-5706, hsa-miR-5708, hsa-miR-571, hsa-miR-572, hsa-miR-573, hsa-miR-574-3p, hsa-miR-574-5p, hsa-miR-575, hsa-miR-576-3p,
hsa-miR-576-5p, hsa-miR-577, hsa-miR-578, hsa-miR-5787, hsa-miR-579-3p, hsa-miR-580-3p, hsa-miR-580-5p, hsa-miR-581, hsa-miR-582-3p, hsa-miR-582-5p, hsa-miR-583, hsa-miR-584-3p, hsa-miR-585-3p, hsa-miR-585-5p, hsa-miR-586, hsa-miR-588, hsa-miR-589-3p, hsa-miR-590-3p, hsa-miR-590-5p, hsa-miR-593-3p, hsa-miR-593-5p, hsa-miR-598-3p, hsa-miR-598-5p, hsa-miR-600, hsa-miR-603,
hsa-miR-604, hsa-miR-605-5p, hsa-miR-6069, hsa-miR-607, hsa-miR-6071, hsa-miR-6072, hsa-miR-6073, hsa-miR-6074, hsa-miR-6077, hsa-miR-6078, hsa-miR-6079, hsa-miR-608, hsa-miR-6081, hsa-miR-6083, hsa-miR-6085, hsa-miR-6086, hsa-miR-6088, hsa-miR-6089, hsa-miR-6090, hsa-miR-612, hsa-miR-6124, hsa-miR-6125, hsa-miR-6126, hsa-miR-6127, hsa-miR-6128,
hsa-miR-6129, hsa-miR-6130, hsa-miR-6131, hsa-miR-6132, hsa-miR-6133, hsa-miR-6134, hsa-miR-615-3p, hsa-miR-615-5p, hsa-miR-616-3p, hsa-miR-616-5p, hsa-miR-6165, hsa-miR-618, hsa-miR-619-3p, hsa-miR-619-5p, hsa-miR-620, hsa-miR-622, hsa-miR-623, hsa-miR-624-3p, hsa-miR-625-3p, hsa-miR-625-5p, hsa-miR-626, hsa-miR-627-3p, hsa-miR-629-3p, hsa-miR-630, hsa-miR-631,
hsa-miR-633, hsa-miR-635, hsa-miR-636, hsa-miR-637, hsa-miR-638, hsa-miR-641, hsa-miR-642a-5p, hsa-miR-644a, hsa-miR-646, hsa-miR-647, hsa-miR-648, hsa-miR-649, hsa-miR-6499-3p, hsa-miR-650, hsa-miR-6500-3p, hsa-miR-6501-3p, hsa-miR-6501-5p, hsa-miR-6502-3p, hsa-miR-6503-5p, hsa-miR-6504-3p, hsa-miR-6505-5p, hsa-miR-6506-5p, hsa-miR-6507-3p, hsa-miR-6507-5p, hsa-miR-6508-3p,
hsa-miR-6509-3p, hsa-miR-6509-5p, hsa-miR-651-3p, hsa-miR-6510-3p, hsa-miR-6510-5p, hsa-miR-6511a-3p, hsa-miR-6511a-5p, hsa-miR-6511b-3p, hsa-miR-6511b-5p, hsa-miR-6512-3p, hsa-miR-6512-5p, hsa-miR-6513-3p, hsa-miR-6513-5p, hsa-miR-6514-3p, hsa-miR-6514-5p, hsa-miR-6515-3p, hsa-miR-6515-5p, hsa-miR-6516-3p, hsa-miR-6516-5p, hsa-miR-652-3p, hsa-miR-652-5p, hsa-miR-653-3p, hsa-miR-653-5p, hsa-miR-654-5p, hsa-miR-655-3p,
hsa-miR-655-5p, hsa-miR-656-3p, hsa-miR-656-5p, hsa-miR-657, hsa-miR-658, hsa-miR-659-3p, hsa-miR-660-3p, hsa-miR-660-5p, hsa-miR-661, hsa-miR-663a, hsa-miR-663b, hsa-miR-664a-5p, hsa-miR-664b-3p, hsa-miR-664b-5p, hsa-miR-665, hsa-miR-670-3p, hsa-miR-670-5p, hsa-miR-671-5p, hsa-miR-6715b-5p, hsa-miR-6718-5p, hsa-miR-6719-3p, hsa-miR-6720-3p, hsa-miR-6720-5p, hsa-miR-6721-5p, hsa-miR-6722-3p,
hsa-miR-6722-5p, hsa-miR-6724-5p, hsa-miR-6726-5p, hsa-miR-6727-3p, hsa-miR-6728-5p, hsa-miR-6729-3p, hsa-miR-6730-3p, hsa-miR-6730-5p, hsa-miR-6731-5p, hsa-miR-6732-5p, hsa-miR-6733-5p, hsa-miR-6734-3p, hsa-miR-6734-5p, hsa-miR-6735-5p, hsa-miR-6736-3p, hsa-miR-6736-5p, hsa-miR-6737-3p, hsa-miR-6737-5p, hsa-miR-6739-3p, hsa-miR-6739-5p, hsa-miR-6740-3p, hsa-miR-6741-3p, hsa-miR-6741-5p, hsa-miR-6742-3p, hsa-miR-6744-3p,
hsa-miR-6744-5p, hsa-miR-6745, hsa-miR-6746-3p, hsa-miR-6746-5p, hsa-miR-6747-3p, hsa-miR-6747-5p, hsa-miR-6748-3p, hsa-miR-6748-5p, hsa-miR-6749-3p, hsa-miR-675-3p, hsa-miR-675-5p, hsa-miR-6750-5p, hsa-miR-6751-3p, hsa-miR-6752-3p, hsa-miR-6753-3p, hsa-miR-6754-3p, hsa-miR-6754-5p, hsa-miR-6755-5p, hsa-miR-6756-3p, hsa-miR-6756-5p, hsa-miR-6757-3p, hsa-miR-6757-5p, hsa-miR-6758-5p, hsa-miR-6759-5p, hsa-miR-676-5p,
hsa-miR-6760-3p, hsa-miR-6760-5p, hsa-miR-6761-3p, hsa-miR-6762-3p, hsa-miR-6763-3p, hsa-miR-6763-5p, hsa-miR-6764-3p, hsa-miR-6764-5p, hsa-miR-6765-5p, hsa-miR-6766-3p, hsa-miR-6766-5p, hsa-miR-6768-3p, hsa-miR-6768-5p, hsa-miR-6769a-3p, hsa-miR-6769a-5p, hsa-miR-6769b-3p, hsa-miR-6769b-5p, hsa-miR-6770-3p, hsa-miR-6770-5p, hsa-miR-6771-3p, hsa-miR-6773-3p, hsa-miR-6773-5p, hsa-miR-6774-5p, hsa-miR-6775-3p, hsa-miR-6775-5p,
hsa-miR-6776-3p, hsa-miR-6776-5p, hsa-miR-6777-3p, hsa-miR-6777-5p, hsa-miR-6778-3p, hsa-miR-6778-5p, hsa-miR-6779-3p, hsa-miR-6779-5p, hsa-miR-6780a-3p, hsa-miR-6780a-5p, hsa-miR-6780b-3p, hsa-miR-6780b-5p, hsa-miR-6781-5p, hsa-miR-6782-5p, hsa-miR-6783-3p, hsa-miR-6784-3p, hsa-miR-6785-5p, hsa-miR-6786-3p, hsa-miR-6786-5p, hsa-miR-6787-3p, hsa-miR-6787-5p, hsa-miR-6788-5p, hsa-miR-6789-3p, hsa-miR-6790-3p, hsa-miR-6790-5p,
hsa-miR-6791-3p, hsa-miR-6791-5p, hsa-miR-6792-3p, hsa-miR-6792-5p, hsa-miR-6793-3p, hsa-miR-6793-5p, hsa-miR-6794-3p, hsa-miR-6794-5p, hsa-miR-6795-3p, hsa-miR-6795-5p, hsa-miR-6797-5p, hsa-miR-6798-5p, hsa-miR-6799-3p, hsa-miR-6799-5p, hsa-miR-6800-5p, hsa-miR-6801-3p, hsa-miR-6802-3p, hsa-miR-6804-5p, hsa-miR-6805-3p, hsa-miR-6805-5p, hsa-miR-6806-5p, hsa-miR-6807-3p, hsa-miR-6807-5p, hsa-miR-6808-5p, hsa-miR-6809-3p,
hsa-miR-6810-3p, hsa-miR-6810-5p, hsa-miR-6811-3p, hsa-miR-6811-5p, hsa-miR-6812-5p, hsa-miR-6813-3p, hsa-miR-6813-5p, hsa-miR-6814-3p, hsa-miR-6814-5p, hsa-miR-6815-3p, hsa-miR-6816-3p, hsa-miR-6816-5p, hsa-miR-6817-3p, hsa-miR-6817-5p, hsa-miR-6818-3p, hsa-miR-6818-5p, hsa-miR-6819-3p, hsa-miR-6819-5p, hsa-miR-6820-5p, hsa-miR-6821-3p, hsa-miR-6821-5p, hsa-miR-6822-5p, hsa-miR-6823-3p, hsa-miR-6823-5p, hsa-miR-6824-3p,
hsa-miR-6825-5p, hsa-miR-6826-3p, hsa-miR-6827-5p, hsa-miR-6828-5p, hsa-miR-6829-3p, hsa-miR-6829-5p, hsa-miR-6830-3p, hsa-miR-6831-5p, hsa-miR-6832-3p, hsa-miR-6832-5p, hsa-miR-6833-3p, hsa-miR-6833-5p, hsa-miR-6834-5p, hsa-miR-6835-3p, hsa-miR-6836-3p, hsa-miR-6836-5p, hsa-miR-6837-3p, hsa-miR-6837-5p, hsa-miR-6838-3p, hsa-miR-6838-5p, hsa-miR-6839-5p, hsa-miR-6840-3p, hsa-miR-6840-5p, hsa-miR-6842-3p, hsa-miR-6843-3p,
hsa-miR-6844, hsa-miR-6845-3p, hsa-miR-6846-3p, hsa-miR-6846-5p, hsa-miR-6847-3p, hsa-miR-6847-5p, hsa-miR-6848-3p, hsa-miR-6848-5p, hsa-miR-6849-3p, hsa-miR-6851-5p, hsa-miR-6852-3p, hsa-miR-6852-5p, hsa-miR-6853-3p, hsa-miR-6853-5p, hsa-miR-6854-5p, hsa-miR-6855-5p, hsa-miR-6856-3p, hsa-miR-6856-5p, hsa-miR-6857-5p, hsa-miR-6858-3p, hsa-miR-6858-5p, hsa-miR-6859-5p, hsa-miR-6860, hsa-miR-6862-3p, hsa-miR-6864-3p,
hsa-miR-6864-5p, hsa-miR-6866-3p, hsa-miR-6867-3p, hsa-miR-6867-5p, hsa-miR-6868-3p, hsa-miR-6870-3p, hsa-miR-6870-5p, hsa-miR-6871-3p, hsa-miR-6871-5p, hsa-miR-6872-3p, hsa-miR-6872-5p, hsa-miR-6873-3p, hsa-miR-6873-5p, hsa-miR-6875-3p, hsa-miR-6875-5p, hsa-miR-6876-3p, hsa-miR-6876-5p, hsa-miR-6877-3p, hsa-miR-6877-5p, hsa-miR-6878-3p, hsa-miR-6878-5p, hsa-miR-6879-3p, hsa-miR-6879-5p, hsa-miR-6880-3p, hsa-miR-6880-5p,
hsa-miR-6881-3p, hsa-miR-6882-3p, hsa-miR-6882-5p, hsa-miR-6883-5p, hsa-miR-6884-5p, hsa-miR-6885-3p, hsa-miR-6885-5p, hsa-miR-6886-3p, hsa-miR-6887-3p, hsa-miR-6887-5p, hsa-miR-6888-3p, hsa-miR-6888-5p, hsa-miR-6889-3p, hsa-miR-6889-5p, hsa-miR-6890-3p, hsa-miR-6890-5p, hsa-miR-6891-3p, hsa-miR-6891-5p, hsa-miR-6892-3p, hsa-miR-6892-5p, hsa-miR-6893-3p, hsa-miR-6893-5p, hsa-miR-6894-5p, hsa-miR-6895-3p, hsa-miR-6895-5p,
hsa-miR-7-1-3p, hsa-miR-7-2-3p, hsa-miR-7-5p, hsa-miR-708-3p, hsa-miR-708-5p, hsa-miR-7106-3p, hsa-miR-7106-5p, hsa-miR-7107-3p, hsa-miR-7108-3p, hsa-miR-7108-5p, hsa-miR-7109-3p, hsa-miR-7109-5p, hsa-miR-7110-3p, hsa-miR-7111-3p, hsa-miR-7111-5p, hsa-miR-7112-3p, hsa-miR-7112-5p, hsa-miR-7113-3p, hsa-miR-7113-5p, hsa-miR-7114-3p, hsa-miR-7151-3p, hsa-miR-7152-5p, hsa-miR-7153-3p, hsa-miR-7153-5p, hsa-miR-7154-3p,
hsa-miR-7154-5p, hsa-miR-7155-3p, hsa-miR-7155-5p, hsa-miR-7156-3p, hsa-miR-7156-5p, hsa-miR-7157-3p, hsa-miR-7157-5p, hsa-miR-7158-3p, hsa-miR-7158-5p, hsa-miR-7159-5p, hsa-miR-7160-3p, hsa-miR-7160-5p, hsa-miR-7161-5p, hsa-miR-7162-3p, hsa-miR-718, hsa-miR-744-5p, hsa-miR-7515, hsa-miR-758-3p, hsa-miR-759, hsa-miR-760, hsa-miR-761, hsa-miR-762, hsa-miR-764, hsa-miR-765, hsa-miR-766-3p,
hsa-miR-766-5p, hsa-miR-767-3p, hsa-miR-767-5p, hsa-miR-769-3p, hsa-miR-769-5p, hsa-miR-770-5p, hsa-miR-7703, hsa-miR-7704, hsa-miR-7843-3p, hsa-miR-7843-5p, hsa-miR-7844-5p, hsa-miR-7845-5p, hsa-miR-7846-3p, hsa-miR-7847-3p, hsa-miR-7848-3p, hsa-miR-7850-5p, hsa-miR-7851-3p, hsa-miR-7852-3p, hsa-miR-7853-5p, hsa-miR-7854-3p, hsa-miR-7855-5p, hsa-miR-7856-5p, hsa-miR-7976, hsa-miR-7977, hsa-miR-802,
hsa-miR-8052, hsa-miR-8054, hsa-miR-8055, hsa-miR-8056, hsa-miR-8057, hsa-miR-8058, hsa-miR-8059, hsa-miR-8060, hsa-miR-8061, hsa-miR-8062, hsa-miR-8063, hsa-miR-8064, hsa-miR-8066, hsa-miR-8068, hsa-miR-8069, hsa-miR-8070, hsa-miR-8075, hsa-miR-8076, hsa-miR-8079, hsa-miR-8080, hsa-miR-8081, hsa-miR-8082, hsa-miR-8083, hsa-miR-8084, hsa-miR-8085,
hsa-miR-8087, hsa-miR-8089, hsa-miR-8485, hsa-miR-873-3p, hsa-miR-873-5p, hsa-miR-874-3p, hsa-miR-875-3p, hsa-miR-876-3p, hsa-miR-876-5p, hsa-miR-877-3p, hsa-miR-877-5p, hsa-miR-885-3p, hsa-miR-885-5p, hsa-miR-887-3p, hsa-miR-887-5p, hsa-miR-888-5p, hsa-miR-889-3p, hsa-miR-890, hsa-miR-891a-3p, hsa-miR-891a-5p, hsa-miR-891b, hsa-miR-892a, hsa-miR-892b, hsa-miR-892c-3p, hsa-miR-892c-5p,
hsa-miR-9-3p, hsa-miR-9-5p, hsa-miR-920, hsa-miR-921, hsa-miR-922, hsa-miR-924, hsa-miR-92a-1-5p, hsa-miR-92a-2-5p, hsa-miR-92a-3p, hsa-miR-92b-3p, hsa-miR-92b-5p, hsa-miR-93-3p, hsa-miR-93-5p, hsa-miR-935, hsa-miR-936, hsa-miR-938, hsa-miR-939-3p, hsa-miR-939-5p, hsa-miR-940, hsa-miR-942-3p, hsa-miR-942-5p, hsa-miR-944, hsa-miR-95-5p, hsa-miR-9500, hsa-miR-96-5p,
hsa-miR-98-3p, hsa-miR-98-5p, hsa-miR-99a-5p, hsa-miR-99b-3p
